Gene list: increased anti-histone antibody level
Species: Mus musculus (genes given as human orthologs)
Database: Harmonizome dataset MPO Gene-Phenotype Associations
Description: elevated level of antibodies to histones present in the sera (Mammalian Phenotype Ontology, MP_0004796)
Link: http://www.informatics.jax.org/searches/Phat.cgi?id=MP:0004796
Set type: phenotype
Association: gene-phenotype associations from phenotyping studies of knockout mice
Measurement: association by various assays depending on phenotype

Genes (11):
BCL2L11, C1QA, CDKN1A, DTX1, FAS, GADD45A, IKZF3, RO60, SCARF1, SIAE, TRAF3IP2
